embryonic peripheral glial cell 4
Drosophila melanogaster, Alliance of Genome Resources curated wild-type expression

An embryonic peripheral glial cell located distally to the transition zone between the CNS and the PNS on segmental nerve, near the point where it splits from the intersegmental nerve (ISN). It develops from the same sensory organ precursor cell located in the ventral neuroectoderm as embryonic peripheral glial cell 5 (von Hilchen et al., 2008) and gives rise to a subperineurial glial cell (von Hilchen et al., 2013).

Identifier: FBbt:00001328
Synonyms: ePG4; peripheral glial cell 1; peripheral glial cell 1 of SN
Parent terms: is a embryonic peripheral glial cell

Genes expressed here (11):
- bero (belly roll): (embryonic stage 15, RNA in situ) PMID:18077143; (embryonic stage 17, RNA in situ) PMID:18077143; 3 more
- Con (Connectin): (embryonic stage, immunohistochemistry) PMID:1505024
- Fie (Fire exit): (embryonic stage 14, in situ reporter) PMID:18077143; (embryonic stage 12, in situ reporter) PMID:18077143; 6 more
- Gli (Gliotactin): (embryonic stage 16, in situ reporter) PMID:18077143; (embryonic stage 14, in situ reporter) PMID:18077143; 3 more
- H15 (H15): (embryonic stage 16, in situ reporter) PMID:18077143; (embryonic stage 14, in situ reporter) PMID:18077143; 5 more
- nej (nejire): (embryonic stage 15, in situ reporter) PMID:21213301
- Ntan1 (N-terminal amidohydrolase 1): (embryonic stage 16, in situ reporter) PMID:30002129; (embryonic stage 16, immunohistochemistry) PMID:30002129
- repo (reversed polarity): (embryonic stage, immunohistochemistry) PMID:7607085
- salm (spalt major): (embryonic stage 13, in situ reporter) PMID:18077143; (embryonic stage 14, in situ reporter) PMID:18077143; 5 more
- svp (seven up): (embryonic stage 14, in situ reporter) PMID:18077143; (embryonic stage 17, in situ reporter) PMID:18077143; 3 more
- wg (wingless): (embryonic stage 14, in situ reporter) PMID:18077143; (embryonic stage 13, in situ reporter) PMID:18077143; 3 more
